Regulator: Foxp4 (forkhead box P4)
Species: Mus musculus
Database: RegNetwork

Targets (2):
Pou5f1, Foxp3
